# SMARCC1

Organism: Homo sapiens
Source: miEAA, miRTarBase mature

microRNAs (16):
hsa-let-7b-5p, hsa-let-7c-5p, hsa-let-7f-5p, hsa-miR-1-3p, hsa-miR-29b-3p, hsa-miR-3130-3p, hsa-miR-3140-5p, hsa-miR-320c, hsa-miR-34a-5p, hsa-miR-34b-3p, hsa-miR-4705, hsa-miR-4793-3p, hsa-miR-544a, hsa-miR-570-3p, hsa-miR-6738-3p, hsa-miR-98-5p
